microRNA set: Prion disease
Species: Mus musculus
Database: miEAA, KEGG mature

microRNAs (243):
mmu-let-7b-5p, mmu-let-7i-5p, mmu-miR-101a-3p, mmu-miR-101c, mmu-miR-103-3p, mmu-miR-105, mmu-miR-106b-5p, mmu-miR-107-3p, mmu-miR-10a-3p, mmu-miR-10a-5p, mmu-miR-10b-5p, mmu-miR-1187, mmu-miR-1190, mmu-miR-1192, mmu-miR-1195, mmu-miR-1198-5p, mmu-miR-1199-5p, mmu-miR-122-5p, mmu-miR-124-3p, mmu-miR-125b-5p, mmu-miR-1264-3p, mmu-miR-126a-3p, mmu-miR-128-3p, mmu-miR-129-1-3p, mmu-miR-129-2-3p,
mmu-miR-129-5p, mmu-miR-133a-3p, mmu-miR-134-5p, mmu-miR-136-5p, mmu-miR-137-3p, mmu-miR-139-5p, mmu-miR-140-5p, mmu-miR-141-3p, mmu-miR-142a-3p, mmu-miR-143-3p, mmu-miR-146a-3p, mmu-miR-146a-5p, mmu-miR-146b-5p, mmu-miR-148a-3p, mmu-miR-148b-3p, mmu-miR-149-5p, mmu-miR-150-5p, mmu-miR-151-5p, mmu-miR-152-3p, mmu-miR-153-3p, mmu-miR-155-5p, mmu-miR-15a-5p, mmu-miR-15b-5p, mmu-miR-16-5p, mmu-miR-17-5p,
mmu-miR-181a-5p, mmu-miR-181b-5p, mmu-miR-1839-5p, mmu-miR-185-5p, mmu-miR-1906, mmu-miR-1907, mmu-miR-190a-5p, mmu-miR-1912-3p, mmu-miR-1941-3p, mmu-miR-1943-5p, mmu-miR-1949, mmu-miR-1954, mmu-miR-1955-3p, mmu-miR-195a-5p, mmu-miR-1968-5p, mmu-miR-196a-5p, mmu-miR-196b-5p, mmu-miR-1971, mmu-miR-1981-5p, mmu-miR-199a-3p, mmu-miR-19a-3p, mmu-miR-19b-3p, mmu-miR-1a-3p, mmu-miR-1b-5p, mmu-miR-200b-3p,
mmu-miR-200c-3p, mmu-miR-203-3p, mmu-miR-204-5p, mmu-miR-205-5p, mmu-miR-208a-5p, mmu-miR-20a-5p, mmu-miR-210-3p, mmu-miR-214-3p, mmu-miR-216a-5p, mmu-miR-216b-5p, mmu-miR-217-5p, mmu-miR-221-3p, mmu-miR-223-3p, mmu-miR-23a-3p, mmu-miR-24-3p, mmu-miR-25-3p, mmu-miR-26a-5p, mmu-miR-26b-5p, mmu-miR-27a-3p, mmu-miR-27a-5p, mmu-miR-290a-5p, mmu-miR-291a-3p, mmu-miR-292a-5p, mmu-miR-294-3p, mmu-miR-295-3p,
mmu-miR-296-3p, mmu-miR-297a-5p, mmu-miR-297b-3p, mmu-miR-297b-5p, mmu-miR-297c-5p, mmu-miR-298-5p, mmu-miR-29a-3p, mmu-miR-29b-3p, mmu-miR-29c-3p, mmu-miR-301b-3p, mmu-miR-302a-3p, mmu-miR-302b-3p, mmu-miR-302d-3p, mmu-miR-3064-5p, mmu-miR-3065-5p, mmu-miR-3085-3p, mmu-miR-3087-3p, mmu-miR-3089-5p, mmu-miR-3093-5p, mmu-miR-3095-5p, mmu-miR-3097-3p, mmu-miR-3099-3p, mmu-miR-30b-3p, mmu-miR-30e-5p, mmu-miR-3110-5p,
mmu-miR-32-5p, mmu-miR-322-5p, mmu-miR-324-3p, mmu-miR-329-3p, mmu-miR-331-5p, mmu-miR-335-3p, mmu-miR-337-3p, mmu-miR-339-5p, mmu-miR-340-5p, mmu-miR-342-3p, mmu-miR-344-3p, mmu-miR-344d-3p, mmu-miR-344e-3p, mmu-miR-344f-3p, mmu-miR-3470b, mmu-miR-3473a, mmu-miR-34a-3p, mmu-miR-34a-5p, mmu-miR-34b-5p, mmu-miR-34c-5p, mmu-miR-351-5p, mmu-miR-3572-3p, mmu-miR-362-3p, mmu-miR-362-5p, mmu-miR-363-3p,
mmu-miR-367-3p, mmu-miR-377-3p, mmu-miR-378a-3p, mmu-miR-380-3p, mmu-miR-381-3p, mmu-miR-410-3p, mmu-miR-410-5p, mmu-miR-423-3p, mmu-miR-425-5p, mmu-miR-448-3p, mmu-miR-451a, mmu-miR-466a-3p, mmu-miR-466a-5p, mmu-miR-466b-3p, mmu-miR-466c-3p, mmu-miR-466d-3p, mmu-miR-466d-5p, mmu-miR-466e-3p, mmu-miR-466e-5p, mmu-miR-466f-3p, mmu-miR-466g, mmu-miR-466h-5p, mmu-miR-466i-3p, mmu-miR-466i-5p, mmu-miR-466j,
mmu-miR-466k, mmu-miR-466l-3p, mmu-miR-466l-5p, mmu-miR-466m-3p, mmu-miR-466m-5p, mmu-miR-466n-3p, mmu-miR-466n-5p, mmu-miR-466o-3p, mmu-miR-466p-3p, mmu-miR-466p-5p, mmu-miR-466q, mmu-miR-467a-5p, mmu-miR-467f, mmu-miR-467g, mmu-miR-489-3p, mmu-miR-495-3p, mmu-miR-497a-5p, mmu-miR-499-5p, mmu-miR-503-5p, mmu-miR-5101, mmu-miR-511-3p, mmu-miR-5125, mmu-miR-5127, mmu-miR-5135, mmu-miR-539-3p,
mmu-miR-541-5p, mmu-miR-665-3p, mmu-miR-667-3p, mmu-miR-669b-5p, mmu-miR-669c-3p, mmu-miR-669c-5p, mmu-miR-669f-3p, mmu-miR-669g, mmu-miR-669h-3p, mmu-miR-669k-3p, mmu-miR-669m-3p, mmu-miR-669m-5p, mmu-miR-669n, mmu-miR-672-3p, mmu-miR-673-5p, mmu-miR-681, mmu-miR-696, mmu-miR-697, mmu-miR-706, mmu-miR-709, mmu-miR-717, mmu-miR-741-3p, mmu-miR-7578, mmu-miR-758-3p, mmu-miR-760-5p,
mmu-miR-761, mmu-miR-764-5p, mmu-miR-7a-5p, mmu-miR-7b-5p, mmu-miR-804, mmu-miR-873a-5p, mmu-miR-876-5p, mmu-miR-878-3p, mmu-miR-878-5p, mmu-miR-882, mmu-miR-883a-3p, mmu-miR-883b-3p, mmu-miR-883b-5p, mmu-miR-9-5p, mmu-miR-92a-3p, mmu-miR-92b-3p, mmu-miR-935, mmu-miR-98-5p
